# ip3r

Organism: Homo sapiens
Source: Harmonizome dataset GeneRIF Biological Term Annotations
Set type: biological term
Association: gene-biological term associations from literature-supported statements describing functions of genes
Measurement: association by literature curation

Genes (30):
TRPC3, ITPR3, KCNMA1, ITPKB, ITPR2, ITPR1, RYR1, GALR2, HSP90AA1, PKD2, ADCY6, RHOA, RACK1, CFTR, BECN1, PLCG1, FKBP1A, MTOR, BOK, ITPRIP, P2RX7, AKT1, RYR3, PKD1, FAS,
CASP3, SPRY2, CSK, TRPC1, ITPRID2
